Organism: Homo sapiens
Source: ChEA3 tissue library, breast
Content: genes co-expressed with the factor in samples of this tissue

Co-expressed genes (300):
PTOV1, LRCH4, ZNF865, FASTK, PIGQ, ZNF213, GIGYF1, ZMIZ2, PPP1R37, BICRA, PNKP, TBC1D10B, MED25, ZNF316, SYMPK, TNK2, FAAP100, EPN1, LMF1, SPPL2B, TBC1D17, PPP1R12C, MIB2, PAK4, ANKRD13D,
RHOT2, ZFTRAF1, C1orf159, PLEKHH3, FCSK, FIZ1, RFNG, SCAMP4, IRF3, RABEP2, BRF1, PIDD1, SNRNP70, MGRN1, PRR12, AP1G2, ANAPC2, SIX5, CAMSAP3, EHMT2, TMEM259, CAPN10, SGSM2, LENG8, GGA1,
NEURL4, TECPR1, ZNF205, ROGDI, TRPM4, DMPK, D2HGDH, INTS11, TSC2, TELO2, PPP1R16A, MAU2, CLASRP, WBP1, CTBP1, NPDC1, PACS2, FHIP2B, PRR36, GRAMD1A, TNRC18, CYBC1, IDUA, ZNF775, SCAF1,
RHBDF1, KMT2B, PICK1, BTBD2, HOOK2, NOXA1, FBRSL1, CLCN7, TAF1C, CIAO3, ACAP3, MZF1, WASH2P, DPP7, INPP5E, WDR24, DGKQ, HEXD, CC2D1A, OBSL1, ABHD17A, TTLL3, RAB40C, WDR90, MAP3K11,
MROH1, SNAPC4, EML3, WDR6, SLC25A29, SLC12A9, POLRMT, SLC38A10, TUBGCP6, PCED1A, ARFGAP1, ATG4B, ZNF862, VPS9D1, RAB11FIP3, MAN2C1, TYK2, FAAH, FBXO46, ATN1, WASH6P, E4F1, RUSF1, GRK2, LZTS2,
ZNF784, LTBP3, MAPK8IP3, ZBTB48, TNFRSF14, DGKZ, CCDC159, UBALD1, RNF31, SF3A2, TMEM86B, INTS1, HDAC10, ECHDC2, ATP13A1, SYNE4, AMDHD2, ZC3H3, TP53I13, FZR1, MBD6, APBB3, TEPSIN, SIGIRR, ARVCF,
DUS1L, CCDC57, CRIP2, CNKSR1, B4GALNT4, TRMT2A, WASH7P, GLI4, TSPOAP1, SGSH, TMC4, P4HTM, CABIN1, PFKL, MAST2, MCF2L, RNPEPL1, CACFD1, GAK, KMT5C, CUL9, PKD1P6, GAA, PWWP2B, PIP5K1C,
PPP6R2, AKAP8L, CAPN15, NME3, AC138969.4, PPOX, NPIPA1, ARHGAP33, POLL, NBEAL2, YJU2B, NCKAP5L, WASH3P, RHPN1, FBXW5, PKD1, MYO15B, HMG20B, DMWD, TAFAZZIN, HSF4, SGSM3, CCDC106, REPIN1, FAM193B,
TLE5, ALDH16A1, SLC27A1, CHKB-CPT1B, NCOR2, ENKD1, ENGASE, DTX3, ZNF692, SSBP4, APBA3, CAMTA2, GSDMD, METTL25B, FKBP8, SH3GLB2, SHARPIN, HDAC7, TMEM175, AGAP6, AKAP17A, STRN4, NUMA1, USP20, RP11-274B21.3,
NISCH, INO80E, CRACR2B, HGS, ABCA7, KIFC2, KCTD13, NPIPB3, SAMD10, BICDL2, PLA2G4B, STK11, TRAPPC12, SHC2, SBNO2, AGAP3, ZNF524, FAM157A, RABL6, ARHGEF10L, SCRIB, CPSF1, DHX34, EPS8L1, MCRIP2,
SLC2A4RG, HSF1, ACBD4, ARMC5, ZSCAN18, TMEM8B, TRAPPC14, RGL2, COQ4, AP5Z1, CHKB, LZTR1, FN3K, RTEL1-TNFRSF6B, PILRB, PARP10, FBXW4, LRP3, FBXL19, PSD4, OGFR, CDK10, ADCK5, SLC12A7, MCRIP1,
IRF2BP1, CFAP410, TRABD, ANKS3, RABL2A, POLM, TCIRG1, ZBTB7B, CICP14, LIME1, MAP2K7, ANKRD54, AC093838.4, ARHGEF1, MAP1S, NEIL1, CERS4, INPPL1, CEP131, WDR13, ARHGEF16, ZNF580, ZNF446, KDM4B, CPLX1

Transcription factor: ZNF444 (zinc finger protein 444)
